Mef2a (myocyte enhancer factor 2A) (part 2 of 2)
Mus musculus, TFLink, small- and large-scale evidence

Targets, continued:
Mia2, Mia3, Mical2, Micall1, Micos10, Micos13, Micu1, Micu3, Mid1, Mid1ip1, Mideas, Midn, Mief1, Mief2, Mien1, Mier1, Miga1, Mindy1, Mindy3, Minpp1, Mios, Mipep, Mis18bp1, Mitd1, Mitf,
Mki67, Mkln1, Mknk2, Mkrn2, Mks1, Mlec, Mlf2, Mlip, Mlkl, Mllt1, Mllt3, Mlx, Mlxip, Mmaa, Mmd, Mmd2, Mmgt1, Mmgt2, Mmp10, Mmp16, Mmp17, Mms22l, Mmut, Mnat1, Mnd1,
Mns1, Mnt, Moap1, Mob1a, Mob1b, Mob2, Mob3b, Mob4, Mogat1, Mogs, Mon2, Morc2a, Morc3, Morf4l1, Morf4l2, Morn1, Mosmo, Mospd3, Mpc1, Mpc2, Mpdz, Mpg, Mphosph10, Mphosph9, Mplkip,
Mpnd, Mpp2, Mpp3, Mpped1, Mpz, Mpzl1, Mpzl2, Mras, Mreg, Mrfap1, Mrgbp, Mrgprf, Mrm3, Mrnip, Mro, Mroh5, Mroh6, Mrpl1, Mrpl10, Mrpl11, Mrpl12, Mrpl13, Mrpl15, Mrpl16, Mrpl17,
Mrpl2, Mrpl20, Mrpl21, Mrpl22, Mrpl24, Mrpl27, Mrpl3, Mrpl30, Mrpl32, Mrpl33, Mrpl34, Mrpl36, Mrpl38, Mrpl39, Mrpl40, Mrpl42, Mrpl44, Mrpl45, Mrpl48, Mrpl49, Mrpl52, Mrpl53, Mrpl55, Mrpl57, Mrpl58,
Mrpl9, Mrps15, Mrps16, Mrps17, Mrps18c, Mrps2, Mrps23, Mrps25, Mrps27, Mrps28, Mrps30, Mrps31, Mrps33, Mrps34, Mrps35, Mrps5, Mrps7, Mrtfa, Mrtfb, Ms4a1, Msh3, Msh5, Msh6, Msi2, Msl1,
Msmo1, Msra, Msrb2, Msrb3, Mt-Cyb, Mt1, Mt2, Mt4, Mta2, Mtarc2, Mtbp, Mtch1, Mtcl1, Mtcl3, Mtco2, Mtcp1, Mtdh, Mterf4, Mtf2, Mtg1, Mthfd1l, Mthfsd, Mtif2, Mtln, Mtmr10,
Mtmr14, Mtmr2, Mtmr3, Mtmr7, Mtmr9, Mtnd3, Mtnd4, Mtnd4l, Mtnd5, Mto1, Mtor, Mtpap, Mtpn, Mtr, Mtres1, Mtrex, Mtrr, Mttp, Mturn, Mtx1, Mtx2, Mtx3, Mul1, Mup5, Mus81,
Mvb12b, Mx1, Mxd1, Mxd3, Mxd4, Mxi1, Mxra8, Myadm, Myadml2, Mybl2, Mybpc1, Mybph, Mybphl, Myc, Mycbp, Mycbp2, Mycn, Myf6, Myh10, Myh4, Myh6, Myh7, Myh8, Myl1, Myl12a,
Myl12b, Myl6b, Mylk3, Myo10, Myo18a, Myo1b, Myo1c, Myo1d, Myo1g, Myo1h, Myo5a, Myo5b, Myo6, Myo7a, Myof, Myog, Myoz1, Myrip, Mysm1, Myt1l, Mzb1, Mzt1, Mzt2, N4bp2, N4bp2l2,
N4bp3, Naa15, Naa16, Naa20, Naa25, Naa35, Naa40, Naa60, Naa80, Naaa, Nab1, Nab2, Nabp1, Nabp2, Nacc1, Nacc2, Nadk, Nadk2, Naf1, Naga, Nagpa, Naip5, Naip6, Nampt, Nap1l1,
Nap1l2, Nap1l5, Napa, Napb, Napg, Nars1, Nars2, Nasp, Nat10, Nat2, Nat9, Natd1, Nav1, Nav2, Nav3, Naxd, Naxe, Nbas, Nbea, Nbeal1, Nbeal2, Nbn, Ncald, Ncam1, Ncapg2,
Ncbp1, Ncbp2, Ncbp2as2, Ncbp3, Nceh1, Ncf1, Ncf4, Nck2, Nckap1l, Nckap5l, Ncln, Ncoa2, Ncoa4, Ncstn, Ndc1, Nde1, Ndel1, Ndor1, Ndrg1, Ndrg3, Ndrg4, Ndst2, Ndst3, Ndufa10, Ndufa11,
Ndufa12, Ndufa13, Ndufa5, Ndufa6, Ndufa7, Ndufa9, Ndufab1, Ndufaf1, Ndufaf3, Ndufaf5, Ndufb10, Ndufb3, Ndufb5, Ndufb6, Ndufb7, Ndufb8, Ndufb9, Ndufc1, Ndufc2, Ndufs1, Ndufs2, Ndufs3, Ndufs4, Ndufs6, Ndufs7,
Ndufs8, Ndufv2, Neb, Nebl, Necap1, Necap2, Nectin3, Nedd1, Nedd4, Nefl, Negr1, Nek11, Nek4, Nek6, Nek7, Nek8, Nek9, Nelfa, Nelfb, Nemp1, Nemp2, Nenf, Nes, Net1, Neu1,
Neu2, Neurl1a, Neurl2, Neurl3, Neurl4, Neurod1, Neurod2, Neurod6, Neurog3, Nexn, Nf1, Nf2, Nfasc, Nfat5, Nfatc2, Nfe2l1, Nfia, Nfib, Nfic, Nfil3, Nfix, Nfkb1, Nfkb2, Nfkbia, Nfkbib,
Nfkbid, Nfkbie, Nfkbil1, Nfkbiz, Nfs1, Nfx1, Nfya, Nfyb, Nfyc, Ngef, Ngly1, Nhlh2, Nhlrc3, Nhp2, Niban1, Niban3, Nif3l1, Nin, Ninj2, Nip7, Nipal2, Nipal3, Nipbl, Nipsnap1, Nipsnap2,
Nisch, Nit1, Nkap, Nkapd1, Nkiras2, Nktr, Nkx2-2, Nkx2-9, Nle1, Nlgn2, Nlrp10, Nlrp1b, Nlrp3, Nlrx1, Nmbr, Nme1, Nme2, Nmnat1, Nmral1, Nms, Nmt1, Nnmt, Nnt, Nob1, Noc3l,
Noc4l, Nol11, Nol12, Nol4, Nol4l, Nol6, Nol9, Nolc1, Nom1, Nomo1, Nop10, Nop16, Nop2, Nop56, Nop58, Nop9, Nopchap1, Nos1, Nos1ap, Nos2, Nosip, Notch1, Notum, Nox1, Noxa1,
Npas2, Npas4, Npc1, Npcd, Npepl1, Npepps, Npffr2, Nphp1, Nphp4, Npl, Nploc4, Nprl3, Npsr1, Nr1h2, Nr1h3, Nr2f1, Nr2f6, Nr4a1, Nr4a2, Nr4a3, Nrap, Nras, Nrbf2, Nrbp1, Nrdc,
Nrep, Nrf1, Nrg2, Nrg3, Nrip1, Nrn1, Nrros, Nrxn1, Nrxn2, Nrxn3, Nsa2, Nsd2, Nsd3, Nsfl1c, Nsg1, Nsg2, Nsl1, Nsmaf, Nsmce1, Nsmce2, Nsmce4a, Nsmf, Nsrp1, Nsun3, Nsun4,
Nsun5, Nsun6, Nt5c1b, Nt5c2, Nt5c3b, Nt5dc1, Nt5dc3, Nt5m, Ntan1, Nthl1, Ntm, Ntrk2, Ntsr1, Nub1, Nubp1, Nubpl, Nucb1, Nucks1, Nucleolin, Nudcd3, Nudt1, Nudt17, Nudt18, Nudt19, Nudt6,
Nudt8, Nudt9, Nuf2, Nufip1, Nufip2, Nuggc, Numb, Numbl, Nup107, Nup133, Nup153, Nup155, Nup188, Nup205, Nup214, Nup35, Nup42, Nup54, Nup62cl, Nup85, Nup93, Nutf2, Nvl, Nwd1, Nwd2,
Nxf1, Nxn, Nyap1, Oacyl, Oard1, Oas1b, Oas1c, Oasl1, Oasl2, Obsl1, Ocel1, Ociad1, Ociad2, Odad1, Odad3, Odad4, Odaph, Odc1, Odf2, Oga, Ogdh, Ogfod2, Ogfod3, Ogg1, Ogt,
Oit3, Olfm1, Olfm4, Olfml3, Olr1, Oma1, Omg, Oosp1, Opa1, Optc, Optn, Or10aa1, Or10ac1, Or10ak9, Or10d3, Or10d5j, Or10j27, Or10q12, Or12j5, Or14c40, Or1aa2, Or2b11, Or2f1b, Or2v1, Or2y1,
Or2y1f, Or2y3, Or4c35, Or51f23, Or5k8, Or6b3, Orai1, Orai3, Orc1, Orc3, Orc4, Orc5, Orm1, Orm3, Ormdl1, Ormdl3, Osbp2, Osbpl10, Osbpl11, Osbpl1a, Osbpl7, Osbpl8, Osbpl9, Oser1, Osgepl1,
Osgin1, Osgin2, Otof, Otud3, Otud6b, Otud7b, Otulin, Ovca2, Oxct1, Oxr1, Oxsm, Oxsr1, P2rx1, P2rx4, P2rx6, P3h1, P4ha1, P4ha2, P4htm, Pa2g4, Pabir1, Pabpc4, Pacc1, Pacrgl, Pacs1,
Pacsin3, Pafah1b1, Pafah2, Pag1, Pagr1b, Paip1, Paip2, Pak4, Pak6, Pakap, Palld, Pam, Pamr1, Pan2, Pan3, Pank3, Paox, Papola, Papolg, Pappa2, Paqr7, Pard3, Parg, Park7, Parn,
Parp2, Parp3, Pars2, Pate1, Pate14, Pate2, Patj, Patz1, Pax5, Paxbp1, Paxx, Pbk, Pbld1, Pbld2, Pcare, Pcbd2, Pcbp1, Pcbp2, Pcca, Pcdh11x, Pcdh12, Pcdh9, Pcdhac2, Pcdhb16, Pcdhgc5,
Pcf11, Pcgf1, Pcgf2, Pcgf5, Pcid2, Pcif1, Pck2, Pcm1, Pcmt1, Pcmtd2, Pcna, Pcnp, Pcnt, Pcnx1, Pcnx3, Pcp4, Pcsk1, Pcsk2, Pcsk5, Pcsk6, Pcx, Pcyt1a, Pcyt1b, Pcyt2, Pdap1,
Pdcd2, Pdcd5, Pdcd7, Pde10a, Pde1c, Pde4b, Pde4d, Pde4dip, Pde6a, Pde6d, Pde7a, Pde8a, Pde8b, Pdgfa, Pdia4, Pdik1l, Pdk3, Pdlim2, Pdlim5, Pdpk1, Pdrg1, Pds5b, Pdss1, Pdss2, Pdzd2,
Pdzd7, Pdzd9, Pdzrn3, Pea15a, Peds1, Peli1, Peli2, Pelp1, Pemt, Penk, Pepd, Pepf, Per1, Per2, Perm1, Pet117, Pex1, Pex10, Pex11a, Pex12, Pex13, Pex14, Pex3, Pex5, Pex5l,
Pex6, Pf4, Pfas, Pfdn2, Pfdn4, Pfdn5, Pfkfb2, Pfkfb3, Pfkfb4, Pfkp, Pfn2, Pfn3, Pfn4, Pgam1, Pgam2, Pgam5, Pgap2, Pgap6, Pgbd1, Pgk1, Pgls, Pgm1, Pgm2l1, Pgpep1, Pgpep1l,
Pgrmc2, Pgs1, Phactr3, Phactr4, Phax, Phb1, Phb2, Phc2, Phc3, Phf10, Phf11, Phf11a, Phf11b, Phf11c, Phf14, Phf19, Phf20, Phf20l1, Phf21a, Phf23, Phf24, Phf3, Phf7, Phip, Phka1,
Phlda3, Phldb1, Phlpp1, Phospho1, Phospho2, Phpt1, Phtf2, Pi15, Pi4ka, Pianp, Pias1, Pias3, Pias4, Picalm, Pidd1, Piga, Pigb, Pigc, Pigf, Pigg, Pigh, Pigm, Pigo, Pigq, Pigv,
Pigyl, Pih1d1, Pih1d2, Pik3ap1, Pik3c2g, Pik3c3, Pik3ca, Pik3cb, Pik3cd, Pik3ip1, Pik3r1, Pik3r2, Pik3r6, Pin1, Pink1, Pip4k2a, Pip4p1, Pip4p2, Pip5k1a, Pip5k1c, Pip5kl1, Pipox, Pisd, Pithd1, Pitpna,
Pitpnm1, Pitpnm2, Piwil4, Pkd1l3, Pkd2l2, Pkdcc, Pkia, Pkib, Pkig, Pkm, Pkn2, Pkn3, Pknox1, Pknox2, Pkp4, Pla2g4e, Pla2g5, Pla2g6, Plaat1, Plag1, Plagl1, Plagl2, Plat, Plcd1, Plcd4,
Plch1, Plcl2, Pld1, Pld2, Pld3, Pld4, Plec, Plek, Plekha1, Plekha2, Plekha5, Plekha6, Plekha8, Plekhb1, Plekhg2, Plekhm2, Plekhm3, Plgrkt, Plin3, Plk2, Plk4, Plp2, Plpp1, Plpp3, Plpp5,
Plpp6, Plpp7, Pls1, Plscr1, Plscr3, Plxna1, Plxna3, Plxna4, Plxnc1, Plxnd1, Pmaip1, Pmepa1, Pmm2, Pmpca, Pmpcb, Pms1, Pmvk, Pnkd, Pnkp, Pnliprp1, Pnma8a, Pnma8b, Pnpla3, Pnpla6, Pnpla7,
Pnpla8, Pnpt1, Pnrc1, Poc1a, Poc1b, Poc5, Podn, Podnl1, Pofut1, Poglut1, Pogz, Pola1, Pola2, Pold1, Pold3, Pold4, Poldip2, Poldip3, Pole3, Polg, Polg2, Polh, Poll, Polm, Poln,
Polq, Polr1b, Polr1c, Polr1d, Polr1f, Polr1h, Polr1has, Polr2a, Polr2c, Polr2e, Polr2g, Polr2h, Polr2j, Polr2k, Polr2m, Polr3a, Polr3b, Polr3c, Polr3e, Polr3f, Polr3g, Polr3gl, Polr3h, Polr3k, Pom121,
Pomgnt1, Pomk, Pomp, Pon2, Pon3, Pop5, Popdc2, Por, Porcn, Pou2af1, Pou2f1, Pou2f2, Pou4f1, Pou6f1, Ppa2, Ppan, Ppargc1a, Ppcdc, Ppef2, Ppfia2, Ppfia3, Ppfia4, Ppfibp1, Ppfibp2, Pphln1,
Ppib, Ppie, Ppif, Ppih, Ppil2, Ppil3, Ppil4, Ppip5k1, Ppip5k2, Ppm1a, Ppm1b, Ppm1d, Ppm1e, Ppm1f, Ppm1g, Ppm1h, Ppm1j, Ppm1k, Ppm1m, Ppp1ca, Ppp1cb, Ppp1cc, Ppp1r11, Ppp1r12c, Ppp1r15b,
Ppp1r16b, Ppp1r18, Ppp1r1a, Ppp1r1c, Ppp1r2, Ppp1r37, Ppp1r3c, Ppp1r9a, Ppp1r9b, Ppp2ca, Ppp2cb, Ppp2r1b, Ppp2r3a, Ppp2r5a, Ppp2r5b, Ppp3ca, Ppp3cb, Ppp4c, Ppp4r2, Ppp4r3b, Ppp6c, Ppp6r3, Ppt1, Ppwd1, Pradc1,
Pram1, Pramel12, Prdm1, Prdm15, Prdm4, Prdm8, Prdx5, Preb, Prelid1, Prelid3a, Prep, Prepl, Prex1, Prickle1, Prickle2, Prickle4, Primpol, Prkaa1, Prkab2, Prkacb, Prkag2, Prkag3, Prkar1b, Prkar2a, Prkar2b,
Prkcb, Prkcd, Prkce, Prkci, Prkcq, Prkcsh, Prkdc, Prkg2, Prkrip1, Prkx, Prmt3, Prmt7, Prn, Prnd, Prnp, Proc, Prorsd1, Proser1, Prpf18, Prpf19, Prpf38a, Prpf39, Prpf4, Prpf40b, Prr13,
Prr14, Prr14l, Prrc2c, Prrg2, Prrg4, Prss46, Prss54, Prtn3, Prx, Prxl2a, Psap, Psat1, Psd3, Psen1, Psg16, Psip1, Pskh1, Psma1, Psma2, Psma6, Psmb2, Psmb3, Psmb5, Psmb6, Psmb7,
Psmb8, Psmb9, Psmc1, Psmc2, Psmc3ip, Psmd11, Psmd12, Psmd2, Psmd3, Psmd6, Psmd7, Psmd9, Psme2, Psme4, Psmf1, Psmg1, Psmg2, Psmg3, Psph, Psrc1, Ptcd1, Ptcd2, Ptch1, Ptchd4, Ptdss2,
Pten, Ptges2, Ptges3, Ptgfrn, Ptgr2, Pth1r, Ptk2, Ptk2b, Ptma, Ptov1, Ptp4a1, Ptp4a2, Ptp4a3, Ptpa, Ptpn11, Ptpn12, Ptpn21, Ptpn22, Ptpn23, Ptpn3, Ptpn4, Ptpn5, Ptpn6, Ptprc, Ptprd,
Ptprg, Ptprj, Ptprk, Ptpro, Ptprr, Ptprs, Ptprt, Ptpru, Ptrh2, Pts, Pum1, Pum2, Pum3, Purb, Pus1, Pus10, Pus7, Pwp2, Pwwp2a, Pxdn, Pxk, Pxn, Pxylp1, Pycard, Pygo2,
Pym1, Pyroxd1, Qser1, Qtgal, Qtrt1, Qtrt2, R3hcc1l, R3hdm1, R3hdm2, R3hdml, Rab11fip2, Rab12, Rab13, Rab18, Rab1a, Rab20, Rab21, Rab23, Rab24, Rab27a, Rab27b, Rab2b, Rab30, Rab31, Rab33b,
Rab36, Rab37, Rab39a, Rab3a, Rab40c, Rab42, Rab5a, Rab5c, Rab5if, Rab6a, Rab7b, Rab8a, Rab8b, Rabac1, Rabep1, Rabepk, Rabgap1, Rabgap1l, Rabgef1, Rabggta, Rabggtb, Rabif, Rabl3, Rabl6, Rac1,
Rac2, Rack1, Rad1, Rad17, Rad21, Rad23a, Rad23b, Rad51ap1, Rad51ap2, Rad51b, Rad51c, Rad51d, Rad52, Rad54l, Rad54l2, Rad9b, Radx, Raf1, Rai1, Rai14, Ralgapa1, Ralgapa2, Ralgapb, Ralgds, Ralgps1,
Raly, Ramac, Ran, Ranbp6, Rap1a, Rap1b, Rap1gap, Rap1gap2, Rap2a, Rap2c, Rapgef1, Rapgef2, Rapgef4, Rapgef6, Raph1, Rara, Rarb, Rarg, Rars1, Rars2, Rasa3, Rasal1, Rasal2, Rasgef1b, Rasgrp2,
Rasgrp3, Rasl10b, Rasl11b, Rasl2-9, Rassf1, Rassf2, Rassf5, Rassf6, Rassf7, Rb1, Rb1cc1, Rbak, Rbbp5, Rbbp6, Rbbp7, Rbck1, Rbfa, Rbfox1, Rbfox2, Rbfox3, Rbks, Rbl1, Rbl2, Rbm17, Rbm19,
Rbm22, Rbm24, Rbm25, Rbm26, Rbm27, Rbm34, Rbm38, Rbm45, Rbm48, Rbm4b, Rbm5, Rbm6, Rbm8a, Rbms1, Rbms2, Rbms3, Rbp2, Rbpj, Rbpjl, Rbpms, Rbsn, Rc3h1, Rc3h2, Rcan1, Rcan2,
Rcan3, Rcbtb1, Rcbtb2, Rcc1, Rcc1l, Rcc2, Rccd1, Rce1, Rcn2, Rcor1, Rcor2, Rcsd1, Rdh10, Rdh14, Rdh19, Rdh5, Rdm1, Recql5, Reep5, Relb, Reln, Relt, Rem2, Repin1, Reps1,
Rer1, Rere, Resf1, Retreg1, Retreg2, Retreg3, Retsat, Rev1, Rexo1, Rexo4, Rexo5, Rfc1, Rfc3, Rfc4, Rfesd, Rfk, Rfng, Rft1, Rftn1, Rfx1, Rfx2, Rfx3, Rfx4, Rfx5, Rgl1,
Rgl2, Rgp1, Rgs1, Rgs10, Rgs12, Rgs13, Rgs17, Rgs2, Rgs20, Rgs3, Rgs4, Rgs7bp, Rgs9, Rhbdd1, Rhbdd2, Rhbdd3, Rhbdf2, Rhbdl2, Rheb, Rhoa, Rhob, Rhobtb1, Rhobtb2, Rhog, Rhoh,
Rhoq, Rhot1, Rhot2, Ric1, Ric8a, Ric8b, Riiad1, Rilpl2, Rimbp2, Rimklb, Rin1, Rin3, Rinl, Rint1, Riok3, Riox1, Ripor1, Ripor2, Rita1, Rlbp1, Rlf, Rmc1, Rmdn1, Rmdn3, Rmi1,
Rmnd1, Rmnd5b, Rmp64, Rnase4, Rnase6, Rnaseh2b, Rnd2, Rnd3, Rnf111, Rnf115, Rnf123, Rnf126, Rnf139, Rnf14, Rnf141, Rnf144b, Rnf146, Rnf150, Rnf157, Rnf166, Rnf167, Rnf168, Rnf169, Rnf185, Rnf19a,
Rnf20, Rnf212, Rnf216, Rnf217, Rnf24, Rnf25, Rnf26, Rnf31, Rnf34, Rnf38, Rnf41, Rnf43, Rnf44, Rnf6, Rnf7, Rnft2, Rngtt, Rnh1, Rnpc3, Rnpep, Rnps1, Ro60, Robo3, Rock2, Rogdi,
Romo1, Ropn1l, Ror2, Rora, Rorb, Rpa1, Rpgrip1, Rph3a, Rpia, Rpl10, Rpl10a, Rpl11, Rpl12, Rpl13, Rpl13a, Rpl18, Rpl21, Rpl22, Rpl23, Rpl24, Rpl26, Rpl27, Rpl27a, Rpl28, Rpl29,
Rpl3, Rpl30, Rpl31, Rpl34, Rpl36, Rpl36a, Rpl38, Rpl41, Rpl5, Rpl6, Rpl7l1, Rpl8, Rpl9, Rpn1, Rpn2, Rpp14, Rpp21, Rprd1a, Rprd1b, Rprd2, Rps12, Rps13, Rps14, Rps15, Rps15a,
Rps16, Rps17, Rps19, Rps19bp1, Rps2, Rps20, Rps21, Rps23, Rps26, Rps27, Rps27l, Rps28, Rps29, Rps3, Rps4x, Rps5, Rps6ka5, Rps6kb1, Rps6kb2, Rps6kc1, Rps7, Rps8, Rps9, Rpsa, Rptor,
Rrad, Rraga, Rragb, Rragd, Rras2, Rreb1, Rrm1, Rrm2b, Rrn3, Rrp1, Rrp15, Rrp1b, Rrp36, Rrp7a, Rrp8, Rrp9, Rrs1, Rsad1, Rsbn1, Rsbn1l, Rsf1, Rsl1, Rsl1d1, Rsph1, Rsrc1,
Rsrc2, Rtca, Rtcb, Rtel1, Rtkn2, Rtn4, Rtn4rl1, Rubcn, Rubcnl, Rufy3, Rundc3a, Runx1t1, Runx3, Rusc2, Ruvbl1, Ruvbl2, Rwdd3, Rxfp1, Rxfp2, Rxrg, Ryk, Ryr3, S1pr1, Saal1, Sac3d1,
Sack1d, Sag, Samd15, Samd4, Samd8, Samd9l, Samhd1, Samsn1, Sap30, Sap30bp, Sar1a, Sar1b, Sart1, Sart3, Sash3, Sass6, Sat1, Satb2, Sav1, Saxo2, Sbds, Sbf2, Sbk1, Sbk2, Sbno1,
Sbno2, Sc5d, Scaf1, Scaf11, Scaf4, Scaf8, Scai, Scamp5, Scand1, Scarb1, Scarb2, Sccpdh, Scd4, Scg2, Scg5, Schip1, Scml4, Scn2a, Scn3b, Scn4a, Scn8a, Scnn1g, Sco1, Sco2, Scoc,
Scp2, Scpep1, Scrib, Scrn1, Scrn2, Scrt2, Scyl1, Sdad1, Sdc4, Sdcbp, Sde2, Sdf2, Sdf2l1, Sdf4, Sdhaf3, Sdhb, Sdhc, Sdk1, Sdk2, Sdr39u1, Sec13, Sec14l1, Sec14l2, Sec16b, Sec22a,
Sec22b, Sec22c, Sec23a, Sec24a, Sec24b, Sec24c, Sec61a2, Sec61b, Sec61g, Sec62, Secisbp2, Secisbp2l, Selenoh, Selenoi, Selenok, Selenos, Selenot, Selplg, Sem1, Sema3b, Sema3f, Sema3g, Sema4a, Sema4b, Sema4d,
Sema6b, Sema6c, Sema7a, Senp1, Senp2, Senp3, Senp5, Senp7, Sephs2, Sepsecs, Septin1, Septin11, Septin2, Septin9, Serf2, Sergef, Serhl, Serinc1, Serinc3, Serinc4, Serp1, Serpina3f, Serpina3k, Serpina3m, Serpinb7,
Serpinb8, Serpinb9, Serpine1, Sesn2, Sesn3, Setbp1, Setd1a, Setd2, Setd5, Setd6, Setdb2, Setx, Sez6, Sez6l, Sf3a1, Sf3a3, Sf3b1, Sf3b2, Sf3b3, Sf3b4, Sf3b6, Sfmbt2, Sfpq, Sfr1, Sfswap,
Sft2d1, Sfxn1, Sfxn3, Sfxn5, Sgcb, Sgcz, Sgip1, Sgk1, Sgk3, Sgms1, Sgpl1, Sgsm2, Sgta, Sh2b1, Sh2b2, Sh2b3, Sh2d1b1, Sh2d2a, Sh2d3c, Sh2d6, Sh3bgr, Sh3bgrl2, Sh3bp2, Sh3bp5, Sh3d19,
Sh3gl1, Sh3glb1, Sh3rf1, Sh3rf3, Sh3tc1, Shank1, Shank2, Shank3, Sharpin, Shb, Shbg, Shc4, Shf, Shisa9, Shld1, Shld2, Shmt1, Shox2, Shprh, Shroom3, Siah2, Sidt1, Sidt2, Siglecg, Siglecl2,
Sigmar1, Sik1, Sik2, Sik3, Sike1, Sil1, Simc1, Sipa1l1, Sipa1l3, Sir2l1, Siral2, Sirpa, Sirt1, Sirt2, Sirt6, Six1, Six5, Ska3, Ski, Skic8, Skint10, Skp1, Skp2, Sla, Slain1,
Slamf6, Slamf9, Slbp, Slc10a6, Slc12a2, Slc12a5, Slc12a6, Slc12a8, Slc13a3, Slc13a4, Slc14a1, Slc15a3, Slc15a4, Slc16a1, Slc16a11, Slc16a14, Slc16a3, Slc16a6, Slc16a9, Slc17a5, Slc17a9, Slc19a2, Slc1a2, Slc1a4, Slc1a5,
Slc20a1, Slc20a2, Slc22a23, Slc23a2, Slc24a2, Slc25a1, Slc25a11, Slc25a16, Slc25a19, Slc25a20, Slc25a26, Slc25a32, Slc25a33, Slc25a38, Slc25a39, Slc25a4, Slc25a40, Slc25a42, Slc25a45, Slc25a46, Slc25a5, Slc26a6, Slc26a7, Slc28a3, Slc29a1,
Slc29a3, Slc29a4, Slc2a1, Slc2a12, Slc2a13, Slc2a3, Slc2a4, Slc2a5, Slc2a6, Slc30a1, Slc30a3, Slc30a5, Slc30a9, Slc33a1, Slc33a2, Slc35a1, Slc35a3, Slc35a4, Slc35a5, Slc35b1, Slc35b2, Slc35b4, Slc35d1, Slc35d3, Slc35e1,
Slc35g1, Slc35h1, Slc36a1, Slc37a1, Slc37a2, Slc38a10, Slc38a12, Slc38a6, Slc38a7, Slc39a1, Slc39a13, Slc39a14, Slc39a3, Slc39a6, Slc39a9, Slc3a1, Slc3a2, Slc41a1, Slc43a2, Slc44a1, Slc45a4, Slc48a1, Slc49a4, Slc4a1ap, Slc4a2,
Slc4a3, Slc4a4, Slc4a5, Slc4a8, Slc52a2, Slc52a3, Slc5a11, Slc5a6, Slc60a1, Slc66a2, Slc66a3, Slc6a17, Slc6a21, Slc6a4, Slc6a6, Slc6a7, Slc72a1, Slc7a1, Slc7a11, Slc7a6, Slc7a6os, Slc7a7, Slc7a8, Slc8a2, Slc9a1,
Slc9a4, Slc9a7, Slc9a8, Slc9a9, Slc9b2, Slco1a1, Slco3a1, Slco5a1, Slf1, Slf2, Slfn2, Slfn3, Slfn8, Slirp, Slit2, Slitrk1, Slitrk4, Slitrk5, Slmap, Slx1b, Slx4, Slx9, Smad1, Smad3, Smad5,
Smad7, Smap1, Smap2, Smarca1, Smarcal1, Smarcb1, Smarcc1, Smarcc2, Smarcd1, Smarcd2, Smarcd3, Smarce1, Smc3, Smc6, Smchd1, Smcr8, Smg6, Smg7, Smg8, Smim10l1, Smim14, Smim29, Smim30, Smim7, Smim8,
Smn1, Smox, Smpd1, Smpd4, Smtnl1, Smurf1, Smyd1, Smyd2, Smyd3, Smyd4, Snai1, Snai2, Snai3, Snap25, Snap29, Snap91, Snapc2, Snapc3, Snapc4, Snapin, Snd1, Snf8, Snip1, Snn, Snrnp200,
Snrnp27, Snrnp48, Snrpa1, Snrpb2, Snrpc, Snrpd1, Snrpd3, Snrpe, Sntb2, Snu13, Snw1, Snx1, Snx11, Snx13, Snx14, Snx15, Snx16, Snx17, Snx18, Snx19, Snx25, Snx27, Snx30, Snx32, Snx33,
Snx5, Snx6, Snx9, Soat2, Sobp, Socs1, Socs2, Socs3, Socs4, Socs5, Sod1, Sod2, Son, Sorbs2, Sorcs1, Sorcs2, Sorl1, Sort1, Sos1, Sostdc1, Sox11, Sox12, Sox13, Sox15, Sox4,
Sox6, Sox9, Sp100, Sp110, Sp3, Sp6, Spaca6, Spag11, Spag17, Spag7, Spag9, Sparcl1, Spart, Spata1, Spata13, Spata2, Spata3, Spata31d1e, Spata4, Spata6l, Spata7, Spats1, Spc25, Spdye4b, Specc1,
Spef1, Spg11, Sphk1, Sphk2, Spi1, Spib, Spink10, Spire1, Spmip2, Spmip7, Spns1, Spon1, Spon2, Spop, Sppl3, Spr, Spred1, Spred2, Spred3, Spring1, Spry1, Spry2, Spry4, Spsb1, Sptb,
Sptbn1, Sptlc1, Spty2d1, Sqor, Sra1, Srebf1, Srebf2, Srek1ip1, Srf, Srfbp1, Srgap1, Srgap2, Srl, Srm, Srp19, Srp68, Srp9, Srpk2, Srpk3, Srpra, Srr, Srrd, Srrm2, Srrm3, Srrm4,
Srrt, Srsf1, Srsf10, Srsf11, Srsf2, Srsf3, Srsf5, Srsf7, Srsf9, Srxn1, Ss18, Ss18l2, Ssbp1, Ssbp2, Ssbp3, Ssbp4, Ssc4d, Ssc5d, Ssh2, Ssna1, Sspo, Ssr3, Ssrp1, St18, St3gal2,
St3gal6, St6gal1, St6galnac4, St6galnac6, St7, St7l, St8sia6, Stag1, Stag2, Stam, Stam2, Stambp, Stambpl1, Stard13, Stard3, Stard3nl, Stard5, Stat3, Stau1, Stc1, Stil, Stimate, Stk10, Stk16, Stk25,
Stk33, Stk35, Stk36, Stk38, Stk38l, Stk39, Stk4, Stk40, Stmn1, Stmnd1, Stn1, Stoml1, Stoml2, Ston1, Stpg1, Strada, Stradb, Strap, Strip1, Strn, Strn3, Stum, Stx16, Stx18, Stx1a,
Stx4a, Stx5a, Stx6, Stx8, Stxbp1, Stxbp2, Stxbp3, Stxbp4, Stxbp5, Stxbp5l, Stxbp6, Styk1, Styx, Sub1, Sucla2, Suclg1, Suds3, Sufu, Sugct, Sugp2, Sugt1, Sult2b1, Sult4a1, Sumf1, Sumf2,
Sumo2, Sumo3, Sun1, Sun3, Supt16, Supt3, Supt4a, Supt7l, Supv3l1, Surf1, Surf2, Surf6, Susd3, Susd6, Sv2c, Svopl, Swap70, Syf2, Syn1, Syn3, Sync, Syncrip, Syne3, Syngr1, Synj1,
Synj2, Synpo, Synpo2, Synpo2l, Synpr, Synrg, Syp, Sypl1, Sypl2, Sys1, Syt11, Syt16, Syt17, Syt2, Syt4, Syt7, Sytl2, Szrd1, Tab1, Tab3, Tacc1, Tacc2, Taco1, Tacr1, Tada2a,
Tada3, Taf10, Taf11, Taf12, Taf15, Taf1b, Taf1d, Taf3, Taf4, Taf5, Taf5l, Taf6l, Taf7, Taf8, Taf9, Tafa1, Tafa3, Tagap, Tagln2, Tal1, Tamalin, Tamm41, Tanc2, Tank, Taok1,
Taok3, Tap1, Tap2, Tapbp, Tapt1, Tardbp, Tars1, Tars2, Tas1r1, Tas2r41, Tasl2, Tasp1, Tatdn1, Tatdn2, Tatdn3, Tax1bp1, Tbc1d1, Tbc1d10b, Tbc1d10c, Tbc1d12, Tbc1d13, Tbc1d15, Tbc1d17, Tbc1d19, Tbc1d22a,
Tbc1d22b, Tbc1d23, Tbc1d31, Tbc1d4, Tbc1d5, Tbc1d7, Tbc1d8b, Tbc1d9, Tbc1d9b, Tbcc, Tbcd, Tbce, Tbcel, Tbck, Tbl1xr1, Tbl3, Tbp, Tbpl1, Tbrg4, Tcam1, Tcap, Tcea1, Tcea2, Tceal1, Tceal3,
Tceal6, Tceal8, Tcerg1, Tcf12, Tcf25, Tcf3, Tcf4, Tchp, Tcirg1, Tcn2, Tcof1, Tcp11l2, Tcp11x2, Tcta, Tcte2, Tctn1, Tctn3, Tdo2, Tdp1, Tdp2, Tdrd7, Tdrd9, Tec, Tecpr2, Tecrl,
Tedc1, Tef, Tefm, Telo2, Tenm3, Tenm4, Tent2, Tent4b, Tent5a, Tep1, Terf2, Terf2ip, Tert, Tespa1, Tet2, Tet3, Tex10, Tex14, Tex15, Tex2, Tex261, Tex9, Tfam, Tfap4, Tfeb,
Tff1, Tfip11, Tfrc, Tg, Tgds, Tgfb1, Tgfb1i1, Tgfbr1, Tgfbrap1, Tgif1, Tgif2, Tgm2, Tha1, Thap12, Thap2, Thap4, Thbs3, Them4, Them6, Themis3, Thnsl1, Thoc1, Thrap3, Thsd4, Thtpa,
Thumpd1, Thumpd3, Thyn1, Tia1, Tiam2, Ticam1, Ticrr, Tigit, Timcc, Timd2, Timm10, Timm23, Timm44, Timm50, Timmdc1, Timp2, Tinf2, Tiprl, Tirap, Tjp1, Tjp2, Tk1, Tlcd1, Tlcd2, Tlcd5,
Tle1, Tle3, Tle4, Tlk2, Tll2, Tln1, Tlnrd1, Tlr1, Tlr4, Tlr9, Tm2d1, Tm2d2, Tm2d3, Tm6sf1, Tm7sf3, Tm9sf2, Tm9sf3, Tm9sf4, Tma16, Tmbim1, Tmbim4, Tmc8, Tmcc1, Tmcc3, Tmco1,
Tmed1, Tmed2, Tmed3, Tmed8, Tmed9, Tmeff2, Tmem100, Tmem101, Tmem106b, Tmem108, Tmem109, Tmem11, Tmem116, Tmem117, Tmem120b, Tmem121b, Tmem123, Tmem125, Tmem126a, Tmem126b, Tmem131l, Tmem138, Tmem140, Tmem144, Tmem147,
Tmem150a, Tmem154, Tmem160, Tmem161a, Tmem161b, Tmem163, Tmem165, Tmem167, Tmem167b, Tmem168, Tmem179, Tmem179b, Tmem182, Tmem183a, Tmem184b, Tmem186, Tmem191, Tmem198, Tmem198b, Tmem203, Tmem214, Tmem217, Tmem222, Tmem223, Tmem229a,
Tmem229b, Tmem231, Tmem232, Tmem234, Tmem242, Tmem245, Tmem248, Tmem256, Tmem26, Tmem260, Tmem266, Tmem267, Tmem268, Tmem39a, Tmem39b, Tmem41b, Tmem43, Tmem45a, Tmem47, Tmem52, Tmem60, Tmem64, Tmem65, Tmem69, Tmem70,
Tmem71, Tmem87b, Tmf1, Tmigd3, Tmod1, Tmprss7, Tmub1, Tmub2, Tmx2, Tmx4, Tnc, Tnfaip1, Tnfaip3, Tnfaip6, Tnfaip8, Tnfaip8l3, Tnfrsf13b, Tnfrsf13c, Tnfrsf19, Tnfrsf23, Tnfrsf8, Tnfrsf9, Tnfsf13b, Tnfsf14, Tnfsf9,
Tnik, Tnip1, Tnk2, Tnks2, Tnn, Tnni2, Tnnt2, Tnpo1, Tnpo3, Tnr, Tnrc18, Tnrc6a, Tns1, Tns3, Tob1, Tob2, Togaram1, Togaram2, Tomm20, Tomm22, Tomm34, Tomm40, Tomm40l, Tomm5, Tomm7,
Tomm70a, Top1, Top1mt, Top2a, Top3a, Top3b, Topors, Toporsl, Tor1aip1, Tor1aip2, Tor1b, Tor3a, Tor4a, Tox2, Tox4, Tp63, Tpbg, Tpd52, Tpd52l2, Tpgs1, Tph1, Tph2, Tpk1, Tpm1, Tpm2,
Tpm3, Tpm4, Tpp1, Tpp2, Tpt1, Tra2a, Tra2b, Trabd, Traf1, Traf3ip2, Traf3ip3, Traf4, Traf6, Traip, Traj15, Traj23, Traj37, Traj49, Trak2, Tram1, Tram1l1, Trap1, Trappc1, Trappc10, Trappc14,
Trappc3, Trappc5, Trappc6b, Trappc8, Trappc9, Trbj2-3, Trbj2-4, Trbj2-5, Trbj2-7, Trdmt1, Trdn, Trem1, Treml2, Trex1, Trf, Triap1, Trib1, Trib2, Trib3, Trim16, Trim17, Trim2, Trim24, Trim25, Trim28,
Trim3, Trim34a, Trim45, Trim46, Trim63, Trim66, Trim67, Trim68, Trim7, Trim72, Trip10, Trip11, Trip12, Trip4, Trir, Trit1, Trmt1, Trmt10a, Trmt10c, Trmt11, Trmt112, Trmt13, Trmt44, Trmt5, Trmt61a,
Trmt9b, Trmu, Trnau1ap, Trnt1, Trp53, Trp53bp1, Trp53i11, Trp53i13, Trp53inp1, Trp53inp2, Trp53rka, Trp53rkb, Trpc4ap, Trpm1, Trpm5, Trpm7, Trpm8, Trps1, Trpv2, Trrap, Trub1, Trub2, Tsc1, Tsc2, Tsc22d3,
Tsc22d4, Tsen15, Tsen54, Tsfm, Tsga13, Tshr, Tsku, Tsn, Tsnax, Tspan13, Tspan14, Tspan2, Tspan32, Tspan7, Tspyl1, Tspyl4, Tspyl5, Tsr1, Tsr2, Tssc4, Tssk6, Tstd2, Ttc1, Ttc12, Ttc13,
Ttc17, Ttc19, Ttc23, Ttc33, Ttc39b, Ttc39d, Ttc4, Ttc7, Ttc8, Ttc9, Tti1, Tti2, Ttk, Ttll11, Ttll13, Ttll4, Ttll7, Ttll8, Ttll9, Ttn, Tuba1a, Tuba4a, Tuba8, Tubb2a, Tubb3,
Tubd1, Tubg1, Tubg2, Tubgcp3, Tubgcp6, Tufm, Tulp4, Tunar, Tut1, Tut7, Tvp23a, Twf1, Twf2, Twsg1, Txlnb, Txn1, Txn2, Txndc11, Txndc15, Txndc16, Txndc9, Txnip, Txnl1, Txnl4b, Tyro3,
Tyw1, Tyw2, Tyw3, Tyw5, Tzmp1, U2surp, Uap1, Uap1l1, Uba1, Uba2, Uba3, Uba52, Uba6, Uba7, Ubac1, Ubac2, Ubald1, Ubald2, Ubash3b, Ubb, Ubc, Ube2a, Ube2b, Ube2d1, Ube2d2a,
Ube2d3, Ube2e3, Ube2f, Ube2g1, Ube2g2, Ube2j1, Ube2j2, Ube2l3, Ube2l6, Ube2m, Ube2n, Ube2o, Ube2q1, Ube2u, Ube2v1, Ube2v2, Ube2w, Ube2z, Ube3b, Ube3c, Ube4a, Ube4b, Ubfd1, Ubiad1, Ubl3,
Ubl5, Ubl7, Ublcp1, Ubn1, Ubn2, Ubp1, Ubqln1, Ubqln4, Ubr1, Ubr2, Ubr3, Ubr4, Ubr7, Ubxn1, Ubxn11, Ubxn2a, Ubxn6, Ubxn7, Uchl3, Uchl5, Uck2, Uckl1, Ucma, Uevld, Ufd1,
Ufl1, Ufsp1, Ufsp2, Ugcg, Ugdh, Uggt1, Uggt2, Uhrf2, Ulk1, Ulk2, Unc119, Unc119b, Unc13a, Unc13b, Unc13c, Unc45a, Unc50, Unkl, Upb1, Upf3a, Upk3a, Uqcc2, Uqcc3, Uqcc4, Uqcrc2,
Uqcrfs1, Urb2, Urgcp, Urod, Uros, Usb1, Usf2, Usp1, Usp10, Usp12, Usp13, Usp16, Usp19, Usp2, Usp21, Usp24, Usp28, Usp3, Usp30, Usp31, Usp32, Usp36, Usp39, Usp40, Usp42,
Usp47, Usp53, Usp6nl, Usp9x, Uspl1, Utp11, Utp14a, Utp14b, Utp15, Utp25, Utp3, Utp6, Vamp1, Vamp2, Vamp3, Vamp4, Vamp8, Vangl2, Vapa, Vars2, Vav1, Vav2, Vcam1, Vcpip1, Vdac2,
Vdac3, Vegfd, Vgf, Vgll4, Vim, Vipr1, Virma, Vkorc1l1, Vldlr, Vma12, Vma21, Vma22, Vmac, Vmn1r44, Vmn2r120, Vmp1, Vpreb1a, Vps11, Vps13d, Vps18, Vps25, Vps26a, Vps26c, Vps28, Vps29,
Vps33a, Vps33b, Vps35l, Vps36, Vps37b, Vps37c, Vps37d, Vps41, Vps45, Vps4a, Vps50, Vps51, Vps52, Vps72, Vps8, Vps9d1, Vsir, Vta1, Vwa3a, Vwa3b, Vwa5a, Vwa8, Vwf, Wac, Wapl,
Wars1, Was, Wasf2, Wasf3, Washc1, Washc4, Washc5, Wasl, Wbp1l, Wdfy1, Wdfy2, Wdfy3, Wdfy4, Wdhd1, Wdpcp, Wdr11, Wdr12, Wdr17, Wdr18, Wdr24, Wdr25, Wdr26, Wdr31, Wdr36, Wdr37,
Wdr38, Wdr4, Wdr41, Wdr43, Wdr45b, Wdr47, Wdr48, Wdr5, Wdr53, Wdr54, Wdr5b, Wdr6, Wdr70, Wdr74, Wdr75, Wdr76, Wdr81, Wdr82, Wdr83, Wdr89, Wdr90, Wdr91, Wdr93, Wdr95, Wee1,
Wee2, Wfdc21, Wfdc3, Whamm, Whrn, Wif1, Wipf1, Wipf2, Wiz, Wnt10a, Wnt11, Wnt8a, Wrap53, Wrnip1, Wsb2, Wscd1, Wscd2, Wtap, Wwox, Wwp1, Xbp1, Xiap, Xirp1, Xkr4, Xkr8,
Xpnpep1, Xpo4, Xpo5, Xpo6, Xpr1, Xrcc2, Xrcc3, Xrcc4, Xrcc5, Xrn1, Xtbd1, Xxylt1, Xylt2, Yaf2, Yap1, Yars2, Ybx1, Ydjc, Yeats4, Yif1b, Yipf2, Yipf3, Yipf7, Yjefn3, Ykt6,
Ylpm1, Yod1, Ypel3, Ypel5, Ythdc1, Ythdf2, Ythdf3, Ywhah, Ywhaq, Ywhaz, Yy1, Yy2, Zbbx, Zbed3, Zbed4, Zbed6, Zbp1, Zbtb10, Zbtb17, Zbtb18, Zbtb20, Zbtb21, Zbtb26, Zbtb33, Zbtb4,
Zbtb41, Zbtb45, Zbtb48, Zbtb49, Zbtb6, Zbtb7a, Zbtb7b, Zbtb8a, Zbtb9, Zc3h10, Zc3h11a, Zc3h12c, Zc3h13, Zc3h14, Zc3h15, Zc3h18, Zc3h6, Zc3h7a, Zc3hav1, Zc3hc1, Zcchc14, Zcchc2, Zcchc4, Zcchc7, Zcchc8,
Zcrb1, Zcwpw1, Zdhhc17, Zdhhc18, Zdhhc21, Zdhhc3, Zdhhc4, Zdhhc6, Zdhhc7, Zeb2, Zer1, Zfand2a, Zfand2b, Zfand5, Zfas1, Zfc3h1, Zfhx4, Zfp1003, Zfp1006, Zfp106, Zfp113, Zfp128, Zfp13, Zfp142, Zfp148,
Zfp160, Zfp217, Zfp219, Zfp236, Zfp24, Zfp248, Zfp251, Zfp26, Zfp263, Zfp267, Zfp275, Zfp276, Zfp277, Zfp280d, Zfp282, Zfp292, Zfp319, Zfp335, Zfp341, Zfp35, Zfp354c, Zfp36, Zfp365, Zfp367, Zfp36l1,
Zfp37, Zfp382, Zfp385b, Zfp395, Zfp397, Zfp398, Zfp408, Zfp41, Zfp414, Zfp422, Zfp428, Zfp438, Zfp451, Zfp455, Zfp458, Zfp46, Zfp467, Zfp493, Zfp513, Zfp518a, Zfp521, Zfp523, Zfp524, Zfp532, Zfp536,
Zfp541, Zfp560, Zfp568, Zfp58, Zfp580, Zfp593, Zfp597, Zfp598, Zfp606, Zfp607b, Zfp608, Zfp609, Zfp617, Zfp62, Zfp622, Zfp637, Zfp638, Zfp639, Zfp646, Zfp652, Zfp653, Zfp658, Zfp661, Zfp663, Zfp664,
Zfp668, Zfp677, Zfp68, Zfp69, Zfp692, Zfp706, Zfp707, Zfp708, Zfp715, Zfp719, Zfp729a, Zfp729b, Zfp738, Zfp74, Zfp740, Zfp746, Zfp747, Zfp768, Zfp770, Zfp777, Zfp786, Zfp790, Zfp809, Zfp81, Zfp811,
Zfp827, Zfp830, Zfp839, Zfp846, Zfp865, Zfp87, Zfp882, Zfp90, Zfp91, Zfp93, Zfp933, Zfp935, Zfp940, Zfp949, Zfp963, Zfp971, Zfpl1, Zfpm1, Zfx, Zfyve1, Zfyve16, Zfyve21, Zfyve26, Zfyve28, Zfyve9,
Zgpat, Zgrf1, Zhx1, Zhx2, Zkscan1, Zkscan5, Zkscan8, Zmat3, Zmat4, Zmiz1, Zmiz2, Zmpste24, Zmym1, Zmym6, Zmynd10, Zmynd11, Znfx1, Znhit3, Znhit6, Znrd2, Znrf2, Zpbp, Zpbp2, Zranb1, Zranb2,
Zranb3, Zscan22, Zscan25, Zswim3, Zswim6, Zswim7, Zup1, Zwint, Zzz3
